BH4-deficient hyperphenylalaninemia B
Homo sapiens, Alliance of Genome Resources disease annotations

A tetrahydrobiopterin (BH4)-deficient hyperphenylalaninemia that is characterized by hyperphenylalaninemia, depletion of the neurotransmitters dopamine and serotonin, and progressive cognitive and motor deficits that has material basis in homozygous or compound heterozygous mutation in the GCH1 gene on chromosome 14q22.2.

Identifier: DOID:0112225
Synonyms: GTP cyclohydrolase 1 deficiency; GTP Cyclohydrolase I Deficiency; GTP CYCLOHYDROLASE I DEFICIENCY WITH HYPERPHENYLALANINEMIA; HPABH4B; tetrahydrobiopterin-deficient hyperphenylalaninemia B; tetrahydrobiopterin-deficient hyperphenylalaninemia due to GTP cyclohydrolase I deficiency
Parent terms: is a autosomal recessive disease; is a tetrahydrobiopterin (BH4)-deficient hyperphenylalaninemia; is a phenylketonuria
Evidence codes: IAGP association of genotype and phenotype; IEA electronic annotation

Associated genes (1):
- GCH1 (GTP cyclohydrolase 1): implicated, IAGP | implicated via orthology, IEA based on Gch1 (Mmu)
